RNA-binding protein and cell line: NOLC1 HepG2
Species: Homo sapiens
Database: ENCODE eCLIP, as collected in the RBP Gene Set Collection v1.0
Content: genes whose RNA carries reproducible eCLIP peaks of the protein in the named cell line

Bound RNAs (454):
A2M AAK1 ACADM ADAP1 AFP AHSG AIMP2 ALB AMBP AP1B1 AP1G1 APOA1 APOB APOH ATG16L1 ATP1A1 ATP5F1B ATP6V0E1 ATP6V1G2-DDX39B C19orf48P C2 C3 C4A CANX CCAR1
CCN2 CCNB1IP1 CCT6A CEP295 CHD3 CHD8 CKAP5 COX19 COX7C CP CWF19L1 DANCR DDX39B DGLUCY DHCR7 DHFR DKC1 DNAJB12 DNAJC16 EEF1B2 EEF2 EIF1AX EIF3A EIF4A1 EIF4A2
EIF4G1 EIF4G2 EIF5 ENO1 EPB41L4A-AS1 FASN FASTKD4 FGA FGG FLNB FN1 GAS5 GLG1 GLYR1 GNG7 GNL3 GPC3 GSN GTF2A1 HS6ST1 HSF1 HSPA5 HSPA8 HSPA9 IARS1
IGF2R IPO7 ITIH2 ITM2B KANSL2 KDM4B KHDC4 KIF9 KPNA4 LAMA5 LAPTM4A LARP4 LRP1 MAST2 MATR3 MBD2 MED24 MIR1248 MIR1291 MIR3609 MIR3651 MIR4449 MIR6516 MIR663AHG MMP15
MRTFB NCAPD2 NID1 NISCH NOP53 NOP56 NOP58 NSD2 NTAQ1 NUCLEOLIN ODC1 OVOL2 PABPC4 PDIA3 PDIA6 PEG10 PHB2 PKM POLR2J PPAN PPAN-P2RY11 PPP1R8 PRPF39 PRRC2A PRRC2B
PTCD3 PTK7 PUM1 PWAR5 RABGGTB RACK1 RBMX RC3H2 RCC1 RELN RNF149 RNU2-2 RNU2-36P RNU6-9 RPL13 RPL13A RPL17 RPL17-C18orf32 RPL18A RPL21 RPL23 RPL23A RPL3 RPL37 RPL39
RPL4 RPL5 RPL7A RPLP2 RPN2 RPS11 RPS12 RPS13 RPS2 RPS20 RPS3 RPS3A RPS8 RPSA SCARNA1 SCARNA10 SCARNA12 SCARNA13 SCARNA14 SCARNA15 SCARNA16 SCARNA17 SCARNA2 SCARNA21 SCARNA21B
SCARNA22 SCARNA5 SCARNA6 SCARNA7 SCARNA9 SEC14L1 SEC31A SENP3-EIF4A1 SERPINA5 SERPINF1 SF3B3 SKI SLC25A3 SNHG1 SNHG10 SNHG12 SNHG14 SNHG16 SNHG17 SNHG19 SNHG20 SNHG21 SNHG22 SNHG25 SNHG26
SNHG29 SNHG3 SNHG30 SNHG32 SNHG33 SNHG4 SNHG5 SNHG6 SNHG7 SNHG8 SNHG9 SNORA11B SNORA11F SNORA12 SNORA13 SNORA17A SNORA18 SNORA19 SNORA20B SNORA21B SNORA22B SNORA23 SNORA24 SNORA25 SNORA26
SNORA28 SNORA2B SNORA2C SNORA30 SNORA31 SNORA31B SNORA32 SNORA33 SNORA36C SNORA37 SNORA38 SNORA41 SNORA48 SNORA52 SNORA53 SNORA55 SNORA56 SNORA58B SNORA5C SNORA6 SNORA61 SNORA62 SNORA63 SNORA63E SNORA64
SNORA66 SNORA67 SNORA68 SNORA69 SNORA71C SNORA73A SNORA73B SNORA74A SNORA74B SNORA74C-2 SNORA74D SNORA75 SNORA78 SNORA79 SNORA79B SNORA8 SNORA80B SNORA80C SNORA80D SNORA80E SNORA81 SNORA84 SNORD10 SNORD100 SNORD101
SNORD102 SNORD104 SNORD105 SNORD105B SNORD107 SNORD11 SNORD110 SNORD111 SNORD111B SNORD116-1 SNORD116-11 SNORD116-12 SNORD116-13 SNORD116-18 SNORD116-19 SNORD116-2 SNORD116-20 SNORD116-21 SNORD116-22 SNORD116-24 SNORD116-25 SNORD116-26 SNORD116-27 SNORD116-29 SNORD116-6
SNORD116-8 SNORD117 SNORD118 SNORD11B SNORD12 SNORD121A SNORD121B SNORD124 SNORD125 SNORD126 SNORD127 SNORD12B SNORD12C SNORD13 SNORD138 SNORD13P3 SNORD14A SNORD14B SNORD14C SNORD14D SNORD14E SNORD15A SNORD15B SNORD16 SNORD17
SNORD18A SNORD18B SNORD18C SNORD19B SNORD19C SNORD1A SNORD1B SNORD1C SNORD2 SNORD20 SNORD22 SNORD23 SNORD24 SNORD25 SNORD26 SNORD27 SNORD28 SNORD30 SNORD32A SNORD33 SNORD34 SNORD35A SNORD35B SNORD36A SNORD36B
SNORD36C SNORD37 SNORD38A SNORD38B SNORD3B-1 SNORD3C SNORD41 SNORD42A SNORD42B SNORD43 SNORD45A SNORD45B SNORD45C SNORD46 SNORD48 SNORD49A SNORD49B SNORD4A SNORD4B SNORD5 SNORD50B SNORD51 SNORD52 SNORD53 SNORD53B
SNORD54 SNORD55 SNORD56 SNORD57 SNORD58A SNORD58B SNORD58C SNORD59A SNORD6 SNORD60 SNORD61 SNORD62A SNORD62B SNORD63 SNORD63B SNORD64 SNORD65 SNORD65B SNORD66 SNORD67 SNORD68 SNORD69 SNORD7 SNORD70 SNORD70B
SNORD71 SNORD72 SNORD73A SNORD8 SNORD82 SNORD83A SNORD83B SNORD84 SNORD87 SNORD88A SNORD88B SNORD88C SNORD89 SNORD9 SNORD90 SNORD91A SNORD91B SNORD92 SNORD93 SNORD94 SNORD95 SNORD96A SNORD97 SNORD98 SNORD99
snoZ196 SNRPB SNX5 SORL1 SRCAP SRGAP2B SRP68 SRSF5 STT3A TAF1D TERC TF TFRC TGFBR3 THAP9-AS1 TIMM23B TIMM23B-AGAP6 TIPIN TMEM107 TNPO2 TPT1 TRRAP TSR1 UBAP2 UBAP2L
UQCRC1 WDR43 WDR74 ZFAS1
